# Olfactory receptor

Organism: Homo sapiens
Source: Harmonizome dataset InterPro Predicted Protein Domain Annotations
Set type: protein domain
Association: protein-protein domain associations by sequence similarity to domain signatures
Measurement: association by computational motif search

Genes (368):
LOC102723532 LOC102725084 OR10A2 OR10A3 OR10A4 OR10A5 OR10A6 OR10A7 OR10AD1 OR10AG1 OR10C1 OR10G3 OR10G4 OR10G7 OR10G8 OR10G9 OR10H1 OR10H2 OR10H3 OR10H4 OR10H5 OR10J1 OR10J3 OR10J5 OR10K1
OR10K2 OR10P1 OR10Q1 OR10R2 OR10S1 OR10T2 OR10V1 OR10W1 OR10X1 OR10Z1 OR11A1 OR11G2 OR11H1 OR11H12 OR11H2 OR11H4 OR11H6 OR11L1 OR12D2 OR12D3 OR13A1 OR13C2 OR13C3 OR13C4 OR13C5
OR13C8 OR13C9 OR13D1 OR13F1 OR13G1 OR13H1 OR13J1 OR14A16 OR14C36 OR14I1 OR14J1 OR1A1 OR1A2 OR1B1 OR1C1 OR1D2 OR1D5 OR1E1 OR1E2 OR1F1 OR1G1 OR1I1 OR1J1 OR1J2 OR1J4
OR1K1 OR1L1 OR1L3 OR1L4 OR1L6 OR1L8 OR1M1 OR1N1 OR1N2 OR1Q1 OR1S1 OR1S2 OR2A1 OR2A12 OR2A14 OR2A2 OR2A25 OR2A4 OR2A5 OR2AE1 OR2AG1 OR2AG2 OR2AK2 OR2AP1 OR2AT4
OR2B11 OR2B2 OR2B3 OR2B6 OR2C1 OR2C3 OR2D2 OR2D3 OR2F1 OR2F2 OR2G2 OR2G3 OR2G6 OR2H1 OR2H2 OR2J2 OR2J3 OR2K2 OR2L13 OR2L2 OR2L3 OR2L5 OR2L8 OR2M2 OR2M3
OR2M4 OR2M5 OR2M7 OR2S2 OR2T1 OR2T10 OR2T11 OR2T12 OR2T2 OR2T27 OR2T29 OR2T3 OR2T33 OR2T34 OR2T35 OR2T4 OR2T5 OR2T6 OR2T8 OR2V1 OR2V2 OR2W1 OR2W3 OR2W5 OR2Y1
OR2Z1 OR3A1 OR3A2 OR3A3 OR4A15 OR4A16 OR4A47 OR4A5 OR4B1 OR4C11 OR4C12 OR4C13 OR4C15 OR4C16 OR4C3 OR4C46 OR4C6 OR4D1 OR4D10 OR4D11 OR4D2 OR4D5 OR4D6 OR4D9 OR4F15
OR4F17 OR4F21 OR4F3 OR4F4 OR4F5 OR4F6 OR4K1 OR4K13 OR4K14 OR4K15 OR4K17 OR4K2 OR4K5 OR4L1 OR4M1 OR4M2 OR4N2 OR4N5 OR4P4 OR4Q3 OR4S1 OR4S2 OR4X1 OR4X2 OR51A2
OR51A4 OR51A7 OR51B2 OR51B4 OR51B5 OR51B6 OR51D1 OR51E1 OR51E2 OR51F2 OR51G1 OR51G2 OR51I1 OR51I2 OR51L1 OR51M1 OR51Q1 OR51S1 OR51T1 OR51V1 OR52A1 OR52A5 OR52B2 OR52B4 OR52B6
OR52D1 OR52E2 OR52E4 OR52E6 OR52E8 OR52H1 OR52I1 OR52I2 OR52J3 OR52K1 OR52K2 OR52L1 OR52M1 OR52N1 OR52N2 OR52N4 OR52N5 OR52R1 OR52W1 OR56A1 OR56A3 OR56A4 OR56A5 OR56B1 OR56B4
OR5A1 OR5A2 OR5AC2 OR5AK2 OR5AN1 OR5AP2 OR5AR1 OR5AS1 OR5AU1 OR5B12 OR5B17 OR5B2 OR5B21 OR5B3 OR5C1 OR5D13 OR5D14 OR5D16 OR5D18 OR5F1 OR5H1 OR5H14 OR5H15 OR5H2 OR5H6
OR5I1 OR5J2 OR5K1 OR5K2 OR5K3 OR5K4 OR5L1 OR5L2 OR5M1 OR5M10 OR5M11 OR5M3 OR5M8 OR5M9 OR5P2 OR5P3 OR5T1 OR5T2 OR5T3 OR5V1 OR5W2 OR6A2 OR6B1 OR6B2 OR6B3
OR6C1 OR6C2 OR6C3 OR6C4 OR6C6 OR6C65 OR6C68 OR6C70 OR6C74 OR6C75 OR6C76 OR6F1 OR6K2 OR6K3 OR6K6 OR6M1 OR6N1 OR6N2 OR6P1 OR6Q1 OR6S1 OR6T1 OR6V1 OR6X1 OR6Y1
OR7A10 OR7A17 OR7A5 OR7C1 OR7C2 OR7D2 OR7D4 OR7E24 OR7G1 OR7G2 OR7G3 OR8A1 OR8B12 OR8B2 OR8B3 OR8B4 OR8B8 OR8D1 OR8D2 OR8D4 OR8G1 OR8G5 OR8H1 OR8H2 OR8H3
OR8I2 OR8J1 OR8J3 OR8K1 OR8K3 OR8K5 OR8S1 OR8U1 OR8U3 OR8U9 OR9A2 OR9A4 OR9G1 OR9G4 OR9I1 OR9K2 OR9Q1 OR9Q2

Link: https://www.ebi.ac.uk/interpro/entry/IPR000725
